microRNA set: Glycosphingolipid biosynthesis - globo and isoglobo series
Species: Homo sapiens
Database: miEAA, KEGG mature

microRNAs (289):
hsa-miR-10a-5p, hsa-miR-10b-3p, hsa-miR-10b-5p, hsa-miR-1200, hsa-miR-122-3p, hsa-miR-122-5p, hsa-miR-122b-3p, hsa-miR-1234-3p, hsa-miR-1245a, hsa-miR-1248, hsa-miR-1251-3p, hsa-miR-1267, hsa-miR-1273h-5p, hsa-miR-1281, hsa-miR-1285-3p, hsa-miR-1288-5p, hsa-miR-1292-3p, hsa-miR-1297, hsa-miR-1304-3p, hsa-miR-1307-3p, hsa-miR-130b-5p, hsa-miR-132-3p, hsa-miR-1343-5p, hsa-miR-141-5p, hsa-miR-143-5p,
hsa-miR-1470, hsa-miR-149-3p, hsa-miR-15b-5p, hsa-miR-1827, hsa-miR-186-3p, hsa-miR-1908-5p, hsa-miR-192-5p, hsa-miR-193b-3p, hsa-miR-193b-5p, hsa-miR-196a-3p, hsa-miR-197-3p, hsa-miR-204-3p, hsa-miR-204-5p, hsa-miR-20b-3p, hsa-miR-21-3p, hsa-miR-21-5p, hsa-miR-2114-5p, hsa-miR-2115-5p, hsa-miR-2116-5p, hsa-miR-215-5p, hsa-miR-218-5p, hsa-miR-22-5p, hsa-miR-24-3p, hsa-miR-2681-5p, hsa-miR-26a-5p,
hsa-miR-26b-5p, hsa-miR-3074-5p, hsa-miR-30b-3p, hsa-miR-30c-1-3p, hsa-miR-30c-2-3p, hsa-miR-3120-5p, hsa-miR-3121-3p, hsa-miR-3122, hsa-miR-3124-3p, hsa-miR-3130-3p, hsa-miR-3135b, hsa-miR-3150a-3p, hsa-miR-3175, hsa-miR-3176, hsa-miR-3183, hsa-miR-3187-3p, hsa-miR-3187-5p, hsa-miR-3190-5p, hsa-miR-3192-5p, hsa-miR-324-3p, hsa-miR-326, hsa-miR-329-3p, hsa-miR-330-5p, hsa-miR-331-3p, hsa-miR-335-5p,
hsa-miR-339-5p, hsa-miR-3606-5p, hsa-miR-362-3p, hsa-miR-3620-3p, hsa-miR-3650, hsa-miR-3652, hsa-miR-3659, hsa-miR-3664-5p, hsa-miR-367-5p, hsa-miR-3689a-3p, hsa-miR-3689b-3p, hsa-miR-3689c, hsa-miR-375-3p, hsa-miR-376a-3p, hsa-miR-376b-3p, hsa-miR-378a-5p, hsa-miR-383-3p, hsa-miR-3913-5p, hsa-miR-3922-3p, hsa-miR-3926, hsa-miR-3929, hsa-miR-3941, hsa-miR-3977, hsa-miR-412-3p, hsa-miR-4252,
hsa-miR-4261, hsa-miR-4267, hsa-miR-4273, hsa-miR-4279, hsa-miR-4284, hsa-miR-4314, hsa-miR-4324, hsa-miR-4421, hsa-miR-4423-5p, hsa-miR-4430, hsa-miR-4433a-3p, hsa-miR-4435, hsa-miR-4446-5p, hsa-miR-4465, hsa-miR-4478, hsa-miR-4486, hsa-miR-450a-1-3p, hsa-miR-451b, hsa-miR-4540, hsa-miR-4638-5p, hsa-miR-4639-3p, hsa-miR-4646-5p, hsa-miR-4648, hsa-miR-4649-3p, hsa-miR-4649-5p,
hsa-miR-4654, hsa-miR-4658, hsa-miR-4667-3p, hsa-miR-4667-5p, hsa-miR-4677-5p, hsa-miR-4682, hsa-miR-4683, hsa-miR-4693-3p, hsa-miR-4700-5p, hsa-miR-4701-5p, hsa-miR-4712-3p, hsa-miR-4716-5p, hsa-miR-4722-5p, hsa-miR-4723-3p, hsa-miR-4725-5p, hsa-miR-4728-5p, hsa-miR-4746-3p, hsa-miR-4753-3p, hsa-miR-4755-5p, hsa-miR-4757-5p, hsa-miR-4767, hsa-miR-4768-3p, hsa-miR-4769-5p, hsa-miR-4772-3p, hsa-miR-4777-3p,
hsa-miR-4781-3p, hsa-miR-4793-3p, hsa-miR-483-3p, hsa-miR-484, hsa-miR-5006-3p, hsa-miR-500a-5p, hsa-miR-502-5p, hsa-miR-504-3p, hsa-miR-504-5p, hsa-miR-508-5p, hsa-miR-5087, hsa-miR-5100, hsa-miR-514a-5p, hsa-miR-516a-3p, hsa-miR-516b-3p, hsa-miR-5189-5p, hsa-miR-5193, hsa-miR-541-3p, hsa-miR-544b, hsa-miR-548ac, hsa-miR-548bb-3p, hsa-miR-548d-3p, hsa-miR-548h-3p, hsa-miR-548p, hsa-miR-548s,
hsa-miR-548z, hsa-miR-5588-3p, hsa-miR-5690, hsa-miR-5692a, hsa-miR-5693, hsa-miR-5696, hsa-miR-5697, hsa-miR-5698, hsa-miR-5699-3p, hsa-miR-574-5p, hsa-miR-576-3p, hsa-miR-579-3p, hsa-miR-587, hsa-miR-588, hsa-miR-593-3p, hsa-miR-603, hsa-miR-6083, hsa-miR-6089, hsa-miR-612, hsa-miR-6134, hsa-miR-615-3p, hsa-miR-619-5p, hsa-miR-622, hsa-miR-640, hsa-miR-642a-5p,
hsa-miR-644a, hsa-miR-6499-3p, hsa-miR-6501-5p, hsa-miR-6506-5p, hsa-miR-6512-3p, hsa-miR-6513-5p, hsa-miR-654-5p, hsa-miR-661, hsa-miR-663a, hsa-miR-664b-3p, hsa-miR-665, hsa-miR-6720-3p, hsa-miR-6720-5p, hsa-miR-6721-5p, hsa-miR-6729-5p, hsa-miR-6732-5p, hsa-miR-6735-3p, hsa-miR-6739-3p, hsa-miR-6741-3p, hsa-miR-6744-3p, hsa-miR-6746-5p, hsa-miR-6754-3p, hsa-miR-6758-3p, hsa-miR-6758-5p, hsa-miR-6763-5p,
hsa-miR-6769b-3p, hsa-miR-6771-3p, hsa-miR-6771-5p, hsa-miR-6779-5p, hsa-miR-6780a-5p, hsa-miR-6783-5p, hsa-miR-6785-5p, hsa-miR-6787-5p, hsa-miR-6788-5p, hsa-miR-6789-3p, hsa-miR-6790-5p, hsa-miR-6791-3p, hsa-miR-6794-3p, hsa-miR-6799-5p, hsa-miR-6808-5p, hsa-miR-6809-3p, hsa-miR-6817-3p, hsa-miR-6818-3p, hsa-miR-6823-5p, hsa-miR-6825-5p, hsa-miR-6829-3p, hsa-miR-6837-3p, hsa-miR-6845-3p, hsa-miR-6849-3p, hsa-miR-6850-3p,
hsa-miR-6856-5p, hsa-miR-6860, hsa-miR-6871-5p, hsa-miR-6878-3p, hsa-miR-6883-5p, hsa-miR-6885-3p, hsa-miR-6888-3p, hsa-miR-6888-5p, hsa-miR-6890-3p, hsa-miR-6893-5p, hsa-miR-6895-3p, hsa-miR-7106-5p, hsa-miR-7107-5p, hsa-miR-7111-3p, hsa-miR-7152-5p, hsa-miR-7156-5p, hsa-miR-7160-5p, hsa-miR-7162-5p, hsa-miR-744-3p, hsa-miR-760, hsa-miR-766-3p, hsa-miR-767-5p, hsa-miR-769-5p, hsa-miR-7703, hsa-miR-7977,
hsa-miR-8064, hsa-miR-8068, hsa-miR-8069, hsa-miR-8079, hsa-miR-8089, hsa-miR-8485, hsa-miR-887-5p, hsa-miR-890, hsa-miR-891a-3p, hsa-miR-892c-5p, hsa-miR-939-3p, hsa-miR-939-5p, hsa-miR-940, hsa-miR-942-5p
